GO0043508 negative regulation of jun kinase activity
Rattus norvegicus, miEAA, miRWalk GO mature

microRNAs (1):
- rno-miR-21-5p
